trachea cartilage development (GO:0060534)
Rattus norvegicus, miEAA, GO Annotations indirect mature

microRNAs (2):
- rno-miR-101a-3p
- rno-miR-133a-5p
